microRNA set: GORAB
Species: Homo sapiens
Database: miEAA, NPInter mature

microRNAs (11):
- hsa-miR-802
- hsa-miR-659-3p
- hsa-miR-195-3p
- hsa-miR-16-1-3p
- hsa-miR-16-2-3p
- hsa-miR-3145-3p
- hsa-miR-4328
- hsa-miR-194-5p
- hsa-miR-548p
- hsa-miR-497-3p
- hsa-miR-4330
